GO term: negative regulation of vascular associated smooth muscle contraction
Species: Macaca mulatta
Database: Gene Ontology annotations
Description: Any process that stops, prevents or reduces the frequency, rate or extent of vascular smooth muscle contraction.
Identifier: GO:1904694
Synonyms: down regulation of vascular smooth muscle contraction; down-regulation of vascular smooth muscle contraction; downregulation of vascular smooth muscle contraction; negative regulation of vascular smooth muscle contraction
Parent terms: is a regulation of vascular associated smooth muscle contraction; is a negative regulation of vasoconstriction; is a negative regulation of smooth muscle contraction
Regulates: negatively regulates vascular associated smooth muscle contraction
Aspect: biological process
Evidence codes: IEA electronic annotation

Genes annotated directly (2):
- DOCK4 (dedicator of cytokinesis 4): involved in, IEA
- DOCK5 (dedicator of cytokinesis 5): involved in, IEA
